# AR

Organism: Homo sapiens
Source: miEAA, miRTarBase mature

microRNAs (97):
- hsa-let-7b-5p
- hsa-miR-124-3p
- hsa-miR-1275
- hsa-miR-1277-5p
- hsa-miR-147a
- hsa-miR-16-2-3p
- hsa-miR-185-5p
- hsa-miR-190a-3p
- hsa-miR-1910-3p
- hsa-miR-195-3p
- hsa-miR-205-3p
- hsa-miR-205-5p
- hsa-miR-2110
- hsa-miR-2115-3p
- hsa-miR-223-5p
- hsa-miR-2467-3p
- hsa-miR-297
- hsa-miR-30c-1-3p
- hsa-miR-30c-2-3p
- hsa-miR-31-5p
- hsa-miR-3148
- hsa-miR-3149
- hsa-miR-3153
- hsa-miR-3160-5p
- hsa-miR-320a-3p
- hsa-miR-326
- hsa-miR-330-5p
- hsa-miR-34a-5p
- hsa-miR-361-5p
- hsa-miR-3612
- hsa-miR-381-3p
- hsa-miR-3924
- hsa-miR-3926
- hsa-miR-4271
- hsa-miR-4307
- hsa-miR-4443
- hsa-miR-4524a-3p
- hsa-miR-4524b-3p
- hsa-miR-4525
- hsa-miR-4644
- hsa-miR-4665-5p
- hsa-miR-4667-5p
- hsa-miR-4668-3p
- hsa-miR-4668-5p
- hsa-miR-4693-3p
- hsa-miR-4696
- hsa-miR-4700-5p
- hsa-miR-4723-5p
- hsa-miR-4725-3p
- hsa-miR-4778-3p
- hsa-miR-488-5p
- hsa-miR-491-5p
- hsa-miR-5010-3p
- hsa-miR-5010-5p
- hsa-miR-5011-5p
- hsa-miR-511-3p
- hsa-miR-5193
- hsa-miR-548ac
- hsa-miR-548bb-3p
- hsa-miR-548c-3p
- hsa-miR-548d-3p
- hsa-miR-548h-3p
- hsa-miR-548s
- hsa-miR-548z
- hsa-miR-552-3p
- hsa-miR-5586-3p
- hsa-miR-567
- hsa-miR-5698
- hsa-miR-589-3p
- hsa-miR-603
- hsa-miR-625-5p
- hsa-miR-637
- hsa-miR-650
- hsa-miR-651-3p
- hsa-miR-6511a-5p
- hsa-miR-660-3p
- hsa-miR-6731-5p
- hsa-miR-6733-5p
- hsa-miR-6739-5p
- hsa-miR-675-3p
- hsa-miR-6780b-5p
- hsa-miR-6786-3p
- hsa-miR-6788-5p
- hsa-miR-6809-3p
- hsa-miR-6818-5p
- hsa-miR-6867-5p
- hsa-miR-6868-3p
- hsa-miR-6870-5p
- hsa-miR-6871-5p
- hsa-miR-6878-5p
- hsa-miR-7111-5p
- hsa-miR-7155-5p
- hsa-miR-8068
- hsa-miR-8085
- hsa-miR-8089
- hsa-miR-8485
- hsa-miR-92a-2-5p
